# endodeoxyribonuclease complex

Organism: Mus musculus
Source: Gene Ontology annotations
Aspect: cellular component
Evidence codes: IBA biological aspect of ancestor; IEA electronic annotation; ISO sequence orthology

A protein complex which is capable of endodeoxyribonuclease activity.

Genes annotated directly (4):
- Eme1 (essential meiotic structure-specific endonuclease 1): part of, IEA; ISO
- Eme2 (essential meiotic structure-specific endonuclease subunit 2): part of, IEA; ISO
- Mus81 (MUS81 structure-specific endonuclease subunit): part of, IEA; ISO
- Rag1 (recombination activating 1): part of, IBA

Further genes annotated to more specific terms (2):
- Rad51c (RAD51 paralog C)
- Slx4 (SLX4 structure-specific endonuclease subunit)

Identifier: GO:1905347
Parent terms: is a endonuclease complex
Child terms with annotated genes: Holliday junction resolvase complex (5)
